Prolapse of female genital organs
Homo sapiens, DisGeNET, all sources

UMLS: C0156349
Class: Disease or Syndrome

Score below 0.1, mostly text-mined (6):
COL3A1, ESR1, F3, GPX1, LOXL1, PGR
